Organism: Homo sapiens
Source: miEAA, miRWalk GO mature

microRNAs (31):
hsa-miR-455-3p, hsa-miR-192-5p, hsa-miR-196a-5p, hsa-miR-200c-3p, hsa-miR-1914-5p, hsa-miR-155-5p, hsa-miR-200b-3p, hsa-miR-7-5p, hsa-miR-1-3p, hsa-miR-548b-3p, hsa-miR-1229-3p, hsa-miR-32-5p, hsa-miR-96-5p, hsa-miR-30a-5p, hsa-miR-200a-3p, hsa-miR-141-3p, hsa-miR-1260b, hsa-miR-615-3p, hsa-miR-15b-3p, hsa-miR-215-5p, hsa-miR-1303, hsa-miR-93-5p, hsa-miR-24-3p, hsa-miR-93-3p, hsa-miR-335-5p,
hsa-miR-186-5p, hsa-miR-744-5p, hsa-miR-429, hsa-miR-101-3p, hsa-let-7a-5p, hsa-miR-221-3p

microRNA set: GO0007185 transmembrane receptor protein tyrosine phosphatase signaling pathway
